Organism: Mus musculus
Source: miEAA, GO Annotations indirect mature

microRNAs (114):
mmu-miR-1941-3p mmu-miR-1264-5p mmu-miR-542-3p mmu-miR-30e-5p mmu-miR-1199-5p mmu-miR-34a-3p mmu-miR-205-5p mmu-miR-466l-5p mmu-miR-301b-3p mmu-miR-450b-3p mmu-miR-142a-5p mmu-miR-34b-5p mmu-miR-466j mmu-miR-706 mmu-miR-466a-5p mmu-miR-466p-5p mmu-miR-133b-3p mmu-miR-380-3p mmu-miR-466m-5p mmu-miR-19a-3p mmu-miR-761 mmu-miR-665-3p mmu-miR-511-3p mmu-miR-1929-5p mmu-miR-673-5p
mmu-miR-137-3p mmu-miR-17-5p mmu-miR-669h-5p mmu-miR-298-5p mmu-miR-351-5p mmu-miR-466d-5p mmu-miR-296-3p mmu-miR-5135 mmu-miR-139-5p mmu-miR-339-5p mmu-miR-466h-5p mmu-miR-129-5p mmu-miR-546 mmu-miR-1195 mmu-miR-34a-5p mmu-miR-3089-5p mmu-miR-124-5p mmu-miR-26a-5p mmu-miR-214-3p mmu-miR-3082-5p mmu-miR-202-5p mmu-miR-712-5p mmu-miR-362-5p mmu-miR-10b-5p mmu-miR-363-5p
mmu-miR-10a-5p mmu-miR-34c-5p mmu-miR-362-3p mmu-miR-146a-3p mmu-miR-875-3p mmu-miR-363-3p mmu-miR-3473c mmu-miR-190a-5p mmu-miR-133a-3p mmu-miR-466e-5p mmu-miR-466f mmu-miR-452-3p mmu-miR-132-3p mmu-miR-206-3p mmu-miR-1192 mmu-miR-340-5p mmu-miR-669n mmu-miR-1950 mmu-miR-130b-3p mmu-miR-27a-3p mmu-miR-27b-3p mmu-miR-467f mmu-miR-146a-5p mmu-miR-145a-5p mmu-miR-1958
mmu-miR-3086-3p mmu-miR-329-3p mmu-miR-804 mmu-miR-181b-5p mmu-miR-466n-5p mmu-miR-743a-3p mmu-miR-758-3p mmu-miR-122-5p mmu-miR-29b-1-5p mmu-miR-741-3p mmu-miR-3100-3p mmu-miR-1934-5p mmu-miR-669m-5p mmu-miR-1941-5p mmu-miR-466k mmu-miR-495-3p mmu-miR-669f-3p mmu-miR-709 mmu-miR-20a-5p mmu-miR-92a-3p mmu-miR-146b-5p mmu-miR-759 mmu-miR-29b-2-5p mmu-miR-743b-3p mmu-miR-153-3p
mmu-miR-202-3p mmu-miR-9-5p mmu-miR-125b-5p mmu-miR-1198-5p mmu-miR-466i-3p mmu-miR-1264-3p mmu-miR-466f-3p mmu-miR-466i-5p mmu-miR-876-5p mmu-miR-106b-5p mmu-miR-343 mmu-miR-1187 mmu-miR-124-3p mmu-miR-210-3p

microRNA set: negative regulation of myoblast differentiation (GO:0045662)
